ABCC6 (Homo sapiens): relations recorded in MSigDB transcription factor motif sets

ABCC6 has its expression controlled by CRX; GTF2A1; GTF2A2; HNF4A; HOXA9; MAFG; MEIS1; NFE2L1; POU3F1; TBP.